Organism: Homo sapiens
Source: DGIdb

Targets (4):
- PLG (plasminogen): TdgClinicalTrial
- FGA (fibrinogen alpha chain): inhibitor; ChEMBL
- FGB (fibrinogen beta chain): inhibitor; ChEMBL
- FGG (fibrinogen gamma chain): inhibitor; ChEMBL

Compound: PLASMIN
